Organism: Xenopus tropicalis
Source: Gene Ontology annotations
Aspect: biological process
Evidence codes: IBA biological aspect of ancestor

Genes annotated directly: involved in, IBA (27):
cnih3 dedd2 gria1 gria2 gria3 gria4 grid1 grid2 grik1 grik2 grik3 grik4 grik5 grik5l grin2a grin2b grin2c grin2d grin3b napa napb slc17a6 slc17a7 slc17a8 unc13a
unc13b unc13c

GO term: synaptic transmission, glutamatergic
The vesicular release of glutamate from a presynapse, across a chemical synapse, the subsequent activation of glutamate receptors at the postsynapse of a target cell (neuron, muscle, or secretory cell) and the effects of this activation on the postsynaptic membrane potential and ionic composition of the postsynaptic cytosol. This process encompasses both spontaneous and evoked release of neurotransmitter and all parts of synaptic vesicle exocytosis. Evoked transmission starts with the arrival of an action potential at the presynapse.
Identifier: GO:0035249
Synonyms: glutamatergic synaptic transmission
Parent terms: is a chemical synaptic transmission
